superficial stratum of PO2
Mus musculus, Enrichr library Allen Brain Atlas

Set type: genes expressed above or below the brain average in a brain structure
Resource: http://www.brain-map.org/

Up-regulated or higher (301):
Plpp2 Rorb Magel2 Efhd1 Castor1 Wdr55 Nfkbid Il13ra1 Marveld3 Slc13a1 Nlrx1 Slc5a11 Sgcg Plin5 Gfap Vav1 Ing5 Cfb Fam13c Gabrq Hyal1 Timd4 Lox Ntrk1 Traf5
Thbs3 Mep1a Wdpcp Pcdha2 Sft2d2 Cyp24a1 Greb1 Mmp12 Vax1 Kprp Fcgr2b Prpsap1 Erg Spdef Nsmce1 Scamp4 Vrk2 Ldb2 Fancc C2ORF49 Parp8 Gpc3 Emp3 Cenpm Fgf3
Pcdhb2 ZNF334 Slc67a1 Nr2f2 Zpbp Rnf139 Trat1 Gtf3c5 Cyb561d2 Tes Actrt2 Nuf2 C1qtnf6 Vps37c Ntsr2 Scara5 Hormad2 Igf2bp1 Bnipl Riok1 Pdik1l Uhrf1 Fam53a Prpf3 Epo
Pola1 Rgs1 Peg10 C21ORF62 Ddb2 Cpa1 Liph Cxcl13 Msln Tmem209 Hnf4a Rgs16 Klf4 Alpi Syt10 Foxj1 Fastkd5 Plekhn1 Reg4 Bcl3 Esr1 P2ry6 Lztfl1 Gpr87 Slc17a2
Cobll1 Klkb1 Cd3g Efcab5 Thsd1 Mpo Tmem176a Chd1 Bet1 Ctdsp1 Itgb7 Apoa2 Taf12 Cldn22 Cct6b Ubxn2a Rpa3 Zfp36 Ccn5 Jmjd8 Ddo Krcc1 Slc33a1 Il17b Dppa4
Cyp26a1 Epyc Tmem185b Rin2 Tom1 Ebi3 Map3k15 Rtn4ip1 Thbs2 Cnn2 Rbbp6 Mpzl2 Hesx1 Clcc1 Camp Kremen2 Sh3yl1 Rnpc3 Lars2 Pirb Dsg3 Tpcn2 Col4a3 Zdhhc4 Slc15a3
Rin3 Pxk Avp Accs Prdx4 Hoxa7 Cfi Tec Galntl5 Acot8 Ripk3 Ccdc15 Abcb10 Drc11 Lman1l Cln3 Slc14a2 Otp Duoxa1 Arl6 Cd53 Clock Matn1 Atp7b Dcxr
Dpm3 Slc6a18 Insl5 Hhat Lpar3 Ttll4 Col23a1 Sdc4 Fgf23 C17ORF80 Tmem161b Thap1 Egfl7 Stil Pla2r1 Cpsf4l REG1B Cav3 Haus4 Spz1 OR7C2 Art4 Islr Oxt Tex28
Pon2 Angel2 Vma22 Mis18bp1 Nudcd2 Uba1 Nufip2 Nek8 Foxl1 Tasp1 Or9a2 Use1 Slc6a16 Adam30 Trarg1 Csrp2 Ikzf1 Btnl2 Gal Fxyd4 Lims2 Bpifa1 Ddx19b Sult1b1 Tbc1d16
Catsperb Adam28 Reg3g Armcx3 Gpr22 Mcub Lad1 Sdcbp2 Tmem121 Asb4 Or13a1 Lrrc40 HIST1H2BI Cd4 Mlana Dlx1 Slc5a2 Nts Hemgn Myo15a Shroom1 Lamb2 Pgr Rnase9 Rarres2
Slc25a34 Zfp128 Rlbp1 Gsto2 Mlc1 Hrh4 Ctsk C3ORF52 Chtf18 Uts2 Il27ra Mis12 Cyb561d1 Pdia5 Tmprss11d Cd79a Cebpe Aadac Abcb7 ZNF705A Rfesd Pla2g4b Ifit1bl2 Ralgps2 Chst3
Aimp2 C11ORF85 Mypn Scg2 Pacrgl Degs2 Slc39a11 Igbp1 Alx3 Dnase2a Shisa2 Arl10 Cemip2 Bach2 Lrp10 Panx3 Plscr1 Polq Brd3 Rnf183 Coq8b Sell Nipsnap3a Golph3l Slc41a3
G6pc1

Down-regulated or lower (300):
6430548M08Rik, Abcc10, Abcg1, Acbd5, Acot13, Acta2, Actg2, Adap1, Adgrl1, Agps, Ak1, Ak3, Akt3, Alg5, Amph, Ap1g2, Arhgef3, Arid4b, Arl5a, Atg3, Atg4b, Atp5f1a, Atp5f1c, Atp5f1d, Atp5mg,
Atp6v1g2, Atpaf1, Atxn7l3, Bivm, Braf, Btbd1, C11ORF87, C11ORF95, C12ORF5, C15ORF59, C16ORF45, C17ORF62, C17ORF75, C19ORF52, C1ORF131, C1ORF27, C2ORF69, C4ORF19, C6ORF47, C9ORF3, C9ORF40, Cabin1, Cacng7, Cadm3, Cadm4,
Cadps, Camk2d, Caprin1, Cbx4, Ccdc43, Ccdc66, Ccdc91, Cdc5l, Cdca2, Cdk14, Cdk16, Ckap5, Clasp1, Cltc, Cog6, Commd9, Coq3, Cox5a, Coxfa4, Cplx1, Crat, Ctsd, Dazap2, Dcaf11, Ddhd2,
Ddx1, Ddx10, Ddx18, Decr2, Dgkz, Dip2b, Dnaja2, Dnajb14, Dnajc15, Dnajc18, Dnase1l2, Dock9, Drg2, Dvl3, Ehmt2, Eif4b, Elp1, Elp4, Eno1, Eny2, Exoc6b, Fads3, Fam107b, Fam131b, Fbrsl1,
Fbxo11, Fbxo44, Ferd3l, Fndc5, Fryl, Fyttd1, Gak, Gbf1, Gcn1, Ggnbp2, Got2, Gpr12, Grb14, Gtpbp2, H1f0, H4c16, Hcfc1r1, Herc3, Hexa, Higd2a, Hmbox1, Hsp90aa1, Hsp90ab1, Hspd1, Hyou1,
Idh3b, Inpp4a, Ints1, Ip6k1, Iqgap1, Kansl2, Katnb1, Kcna2, Kcnj11, Kcnj12, Kdm1a, Kif3c, Kifap3, Klhl11, Klhl17, Klhl4, Kpna2, Krt222, L3mbtl4, Letm1, Lrrc4, Lrrc41, Lrrc47, Lrrtm2, Lta4h,
Ltb, Ly6g5b, Map1lc3b, Mark1, Max, Mbd3, Lpcat4, Mcoln1, Me3, Meaf6, Med12l, Med4, Miga1, Mllt6, Mmgt1, Mphosph8, Mrfap1, Mrpl3, Mrpl49, Mrps26, Mtrex, Myh10, Mypop, Nae1, Nars1,
Naxd, Nckap1, Drg1, Ndufa10, Ndufa9, Nek1, Nfx1, Nipa1, Nkiras1, Nmnat2, Nrk, Nsmce2, Ola1, Opa1, Oxr1, Pacs1, Pank4, Parg, Pcdhb6, Pcsk7, Pde7a, Pdgfra, Pdhb, Pdrg1, Pdzd2,
Pebp1, Pgk1, Phb1, Phkg2, Pin4, Pip4k2b, Plcxd2, Plxna1, Pop4, Ppp2r5e, Ppp5c, Praf2, Prdm2, Psmb7, Psmc1, Ptgfrn, Ptpn14, Pttg1, Qrich1, Reps2, Rhot2, Rictor, Rnf145, Rnmt, Rpgrip1,
RPS4Y1, Rps6, Rrp12, Ruvbl1, S1pr1, Sack1d, Sacm1l, Sbds, Sem1, Sema4f, Sf3b4, Sf3b5, Sgo1, Shisa4, Sin3b, Slc12a5, Slc22a23, Slc2a6, Slc35d3, Slc36a1, Slc41a1, Slc45a1, Slc45a4, Slc72a1, Slc75a1,
Slco2a1, Smad1, Smarcal1, Smchd1, Snapc3, Snapin, Snf8, Socs2, Srm, Strbp, Stx8, Sun1, Sv2b, Tas2r131, Tbc1d12, Tcf25, Tfap4, Timm8a1, Tk2, Tkfc, Tle5, Tlk2, TMEM110-MUSTN1, Tmem165, Tmem25,
Tpi1, Tpr, Trim33, Trim35, Trnp1, Ttc19, Ttll7, Uba3, Ube2g1, Ube2m, Ube4b, Ubl3, Uhmk1, Usf2, Usp39, Usp49, Usp5, Uspl1, Wars1, Washc3, Wdr75, Zfp609, Zfp639, Zmynd19, Zranb1
